Factor: ZNF257 (zinc finger protein 257)
Species: Homo sapiens
Database: ChIP-Atlas target genes
Method: ChIP-seq peaks within 5 kb of the transcription start site, averaged over public experiments; at most 1,000 genes are listed

Genes ranked by mean peak score (395):
ZNF595 S100A5 S100A4 S100A3 MTRNR2L1 GTF2I FZD5 NFE2 DLK2 LSM12 G6PC3 FRG2C OPLAH NDUFAB1 DUX4 LPAR5 ISOC2 SPATA9 RHOBTB3 AXDND1 ZNF446 MZT1 BORA CDK19 AMD1
ACP6 CFLAR UAP1L1 SAPCD2 ZNF621 RBM33 MAGEA6 ZNF331 MAGEA3 PABPC1 C3orf86P LRCH1 ZNF367 ADCK5 CANT1 CALCOCO2 ZXDC BLOC1S6 LZTS1 MTRNR2L2 MSH3 DHFR GORASP2 WDR74 CLPX
BTBD17 ERAP1 DNAJB4 SEC24C TMEM164 FRG2 MOB1A RNF207 CCDC71L FDPS ORC2 GTF3C6 PRDM1 LEP ATG9B ABCB8 RIPK2 GPHN PRKCA PLAAT4 CRB2 ACER2 LHX9 HACL2 MAGEA2B
MAGEA2 TRAM2 MAP1LC3B2 MAGEA12 CSAG1 CXCL2 YPEL3 TBX6 VWA1 LSM10 SCP2 FBF1 NUDT19 NPAS4 MED13 ZG16 STRIP1 ANKRD12 STAP2 MPND ZNF354B SS18L2 SEC22C UBE2Q1 NAGLU
ATP5F1E ZSCAN31 C10orf95 ZKSCAN3 ZBED1 DHRSX TSLIG1 RBBP4 C10orf53 GMPR CCNG1 C1S ZNF280D NKX6-3 SAFB2 SAFB NIBAN1 PIK3CA ZNF768 GATB SLC6A9 IQSEC3 ZFYVE1 TRIM17 H3-4
ZNF24 NTPCR KRABD3 SLC30A3 DNAJC5G ANO1 RAB3IL1 RPS15A HSF2 UBE2F CARD8 VCPIP1 C8orf44-SGK3 EPB41L2 SIRT4 SETD9 CCNT1 LRRC61 SF3B6 FAM228B UBE2L3 SPTLC2 TGFBR2 LZTR1 GNAI2
TYW2 BDH1 PYCR2 BSPRY RNPEPL1 ANKMY1 DLX1 UTS2R GTPBP6 VPS72 SAMHD1 NRCAM VDAC2 ELOVL6 LRRC2 MTRNR2L8 NUP85 SACK1A C6orf89 SIK2 NDUFV3 MELTF IKBKB INAVA MFAP4
H4C2 H4C1 H3C1 H1-1 CNOT6L SPRYD4 SLC30A5 OAZ1 TRAPPC2 OFD1 SLC37A3 TRAPPC12 EIPR1 CBLL1 RIPK1 PTPDC1 TCERG1 FZD2 USP48 PTPN1 NUP214 PUM2 GUCA1B EML4 MLF2
ZMYND8 ADK MTMR4 MARCHF2 HDAC1 TMEM51 AOPEP MLH1 EPM2AIP1 TPP1 TMEM141 ICAM5 ICAM4 AGPAT2 PTPN2 ACSM4 TEC H3-3B COMT SOAT1 LRRC42 IFT25 CCDC124 UBIAD1 ALOX12
TBC1D10B MYL11 DNM1L TIMELESS SLC30A2 PRELID3B HSPA6 COXFA4 NBPF1 GSDMD MRPL24 COPZ1 CDC42BPA RSRP1 FAM24B TXNRD2 KIF21A TRAPPC2L TMEM107 GALNS FEM1A C16orf46 IL22RA2 HIC2 HTR5A
WASHC2C LRP8 MRPS18B PCNX3 MAP3K11 GINS1 RND1 IRF9 ARHGEF15 TMEM59 KLHL11 COL23A1 PHF20 ELP6 MME MIDEAS AGAP3 METTL6 EAF1 UFL1 FABP6 WASHC1 UCP3 PCK2 NRL
TSLIG3C TXLNA SP5 FBXL19 TFB1M FUS ARL6IP1 MED10 MAPK7 EIF4E3 B9D1 TMEM14B NDUFC2-KCTD14 NDUFC2 ARF1 FANCF TANGO2 PROZ LRRN4CL ZNF195 USP42 UMAD1 PGLYRP4 OPRL1 LKAAEAR1
HDGF GTF2H4 WDFY3 RBBP9 PRPSAP1 PDP2 UBA5 TCAF2 KMT5C TAF1B SLAMF1 TKTL1 TEX28 LRRK1 FBXO30 ANTXRL SEC14L1 PTPRF ERMN UBA6 NSMAF MLF1 GFRA4 RNF32 PTN
UTP11 UFD1 TINF2 CDC45 COMMD3-BMI1 COMMD3 BMI1 ATG7 CDK5RAP2 PRDX6 KDM5B NAA30 BICDL1 AHNAK PLXNC1 SNRPA PRR13 ACTMAP AIG1 SSH1 NCDN KIAA0319L ARID4A SOX30 C11orf24
UCKL1 RAB11B MYL10 CMBL RCC1 ZNF785 INIP HAP1 TSLIG3B WDR4 TOP3B PITPNM2 ASL ASPN TBXA2R DLX2 SCNM1 POLDIP3 LYSMD1 DDAH2 SCAMP3 AGPAT3 TEX46 KDM1A C1orf174
RGS14 DYNLT4 BTBD19 EOLA2 TTI2 CXXC1 PTPN6 C12orf57 PPIL2 AMN1 CYP21A2 TMEM242 CALCOCO1 PPFIA4 PHF23 DVL2 RNF187 NHSL3 TMED1 PHF19
